Gene list: METHYLENE BLUE CATION
Species: Homo sapiens
Database: Harmonizome dataset DGIdb Drug Targets 2026
Link: https://dgidb.org/results?searchType=drug&searchTerms=METHYLENE BLUE CATION
Set type: drug
Association: protein-drug associations by data aggregation and curation
Measurement: association by data aggregation

Genes (10):
- MEN1 (menin 1)
- TDP1 (tyrosyl-DNA phosphodiesterase 1)
- KMT2A (lysine methyltransferase 2A)
- BLM (BLM RecQ like helicase)
- THRB (thyroid hormone receptor beta)
- RECQL (RecQ like helicase)
- FEN1 (flap structure-specific endonuclease 1)
- POLI (DNA polymerase iota)
- POLK (DNA polymerase kappa)
- MAPT (microtubule associated protein tau)
